Organism: Homo sapiens
Source: Harmonizome dataset HMDB Metabolites of Enzymes
Set type: metabolite
Association: protein-metabolite associations by manual literature curation
Measurement: association by literature curation

Genes (34):
APOA1 APOA4 APOA5 APOB APOC3 APOE CD36 CEL CES1 CETP CPT1A CPT1B CPT2 DGAT1 DGAT2 LIPA LIPC LIPE LIPF LIPG LPL MGLL MOGAT1 MOGAT2 MOGAT3
MTTP P4HB PLB1 PNLIP PNLIPRP1 PNLIPRP2 PNPLA3 PNPLA4 SLC27A1

Gene set: TG(14:0/20:5(5Z,8Z,11Z,14Z,17Z)/24:1(15Z))
Link: http://www.hmdb.ca/metabolites/HMDB42855
